GO term: cytoplasmic stress granule disassembly
Species: Macaca mulatta
Database: Gene Ontology annotations
Description: The disaggregation of a cytoplasmic stress granule into its constituent protein and RNA parts.
Identifier: GO:0035617
Parent terms: is a protein-RNA complex disassembly; is a organelle disassembly
Aspect: biological process
Evidence codes: IBA biological aspect of ancestor; IEA electronic annotation

Genes annotated directly (2):
- DYRK3 (dual specificity tyrosine phosphorylation regulated kinase 3): involved in, IBA; IEA
- ZFAND1 (zinc finger AN1-type containing 1): involved in, IBA; IEA

Genes annotated directly: involved in, IEA (4):
- FAF2 (Fas associated factor family member 2)
- KIF5B (kinesin family member 5B)
- TRIM21 (tripartite motif containing 21)
- VCP (valosin containing protein)
